GO term: regulation of protein-containing complex assembly
Species: Homo sapiens
Database: Gene Ontology annotations
Description: Any process that modulates the frequency, rate or extent of protein complex assembly.
Identifier: GO:0043254
Parent terms: is a regulation of cellular component biogenesis; is a regulation of cellular component organization
Regulates: regulates protein-containing complex assembly
Child terms with annotated genes: regulation of exocyst assembly (1); regulation of synaptic vesicle priming (10); negative regulation of protein-containing complex assembly (129); positive regulation of protein-containing complex assembly (190); regulation of protein polymerization (174); regulation of protein oligomerization (8); regulation of integrin activation (17); regulation of SNARE complex assembly (15); regulation of RNA polymerase II transcription preinitiation complex assembly (9); regulation of podosome assembly (6); regulation of chaperone-mediated protein complex assembly (1); regulation of high-density lipoprotein particle assembly (3); regulation of kinetochore assembly (3); regulation of proteasome assembly (1); regulation of AIM2 inflammasome complex assembly (5); regulation of NLRP3 inflammasome complex assembly (53); regulation of formation of translation preinitiation complex (4); regulation of death-inducing signaling complex assembly (1); regulation of VCP-NPL4-UFD1 AAA ATPase complex assembly (1); regulation of Wnt-Frizzled-LRP5/6 complex assembly (1); regulation of shelterin complex assembly (2); regulation of beta-catenin-TCF complex assembly (2); regulation of telomerase catalytic core complex assembly (2); regulation of apoptosome assembly (1); regulation of clathrin coat assembly (3); regulation of eukaryotic translation initiation factor 4F complex assembly (1); regulation of mediator complex assembly (1)
Aspect: biological process
Further genes annotated only to more specific terms: 372
Evidence codes: IDA direct assay; IEA electronic annotation; IMP mutant phenotype; NAS non-traceable author statement; TAS traceable author statement

Genes annotated directly (16):
- GFAP (glial fibrillary acidic protein): involved in, TAS (part of chaperone-mediated autophagy) PMID:20176123
- CD36 (CD36 molecule (CD36 blood group)): involved in, IMP (has input TLR4; has input TLR6) PMID:20037584
- HSPA8 (heat shock protein family A (Hsp70) member 8): involved in, TAS (part of chaperone-mediated autophagy) PMID:20176123; IEA
- IRGM (immunity related GTPase M): involved in, IMP PMID:25891078
- BBS10 (Bardet-Biedl syndrome 10): acts upstream of or within, IMP PMID:22500027
- DAB2IP (DAB2 interacting protein): involved in, IDA PMID:19948740; IEA
- APOE (apolipoprotein E): involved in, IDA (has input APP; has output ComplexPortal:CPX-1180; has input APP; has output ComplexPortal:CPX-1134) PMID:25207746
- HCFC1 (host cell factor C1): involved in, IDA PMID:10675337
- NCLN (nicalin): involved in, IDA (has input NCLN; has input NOMO2; has input TMEM147) PMID:20538592
- PTPN11 (protein tyrosine phosphatase non-receptor type 11): involved in, IDA PMID:7493946
- PINK1 (PTEN induced kinase 1): involved in, IDA PMID:19880420
- HSP90AA1 (heat shock protein 90 alpha family class A member 1): involved in, NAS (occurs in lysosomal lumen; part of chaperone-mediated autophagy) PMID:20176123
- LATS1 (large tumor suppressor kinase 1): involved in, IMP PMID:20412773
- ANKRA2 (ankyrin repeat family A member 2): involved in, IDA PMID:25752541
- INSM1 (INSM transcriptional repressor 1): involved in, IDA PMID:19124461
- TRAF2 (TNF receptor associated factor 2): involved in, IMP PMID:11278723

Genes annotated directly: involved in, IEA (4):
IKBKE, HES1, TNFSF18, DUT
